Enlargement of the distal femoral epiphysis
Homo sapiens, Human Phenotype Ontology gene annotations

An abnormal enlargement of the distal epiphysis of the femur.

Identifier: HP:0006438
Synonyms: Enlargement of the outermost thighbone end part; Large distal femoral epiphyses
Parent terms: is a Abnormality of the distal femoral epiphysis

Genes with this phenotype in their diseases (1):
- IHH (Indian hedgehog signaling molecule): acrocapitofemoral dysplasia (OMIM:607778)
